Organism: Homo sapiens
Source: Harmonizome dataset GAD Gene-Disease Associations
Set type: disease
Association: gene-disease associations curated from genetic association studies
Measurement: genetic association by data aggregation from genome-wide association and other genetic association studies

Genes (8):
- DCSTAMP (dendrocyte expressed seven transmembrane protein)
- NUP205 (nucleoporin 205)
- OPTN (optineurin)
- PML (PML nuclear body scaffold)
- PRL (prolactin)
- RIN3 (Ras and Rab interactor 3)
- SLC25A43 (solute carrier family 25 member 43)
- TNFRSF11B (TNF receptor superfamily member 11b)

Gene list: paget's disease
